thin cerebellar molecular layer
Rattus norvegicus, Rat Genome Database, Mammalian Phenotype annotations

reduced width of the outermost layer of the cerebral cortex that contains the parallel fibers of the granule cells, interneurons such as stellate and basket cells, and the dendrites of the underlying Purkinje cells

Identifier: MP:0000890
Synonyms: decreased cerebellar molecular layer width
Parent terms: is a abnormal cerebellar molecular layer

Genes whose perturbation gives this phenotype (1):
- Pclo (piccolo (presynaptic cytomatrix protein)): PMID:31074746
